Relations of Homo sapiens IRX3 in MSigDB transcription factor motif sets, through Pathway Commons

IRX3 has its expression controlled by ATF6; CREB1; E2F1; ELK1; GFI1; HOXA9; MAZ; MEIS1; PAX2; PITX2; POU2F1; POU3F1; SP1; STAT5A; STAT6; TFCP2.